Cornelia de Lange syndrome 5
Homo sapiens, Rat Genome Database disease ontology annotations

A Cornelia de Lange syndrome that has material basis in by mutation in the HDAC8 gene on chromosome Xq13.

Identifier: DOID:0080509
Synonyms: CDLS5; HDAC8-RELATED CONDITION
Parent terms: is a X-linked dominant disease; is a Cornelia de Lange syndrome
Evidence codes: IAGP association of genotype and phenotype; ISS sequence or structural similarity

Genes annotated directly (1):
- HDAC8 (histone deacetylase 8): IAGP from ClinVar; IAGP from OMIM; IAGP from ClinVar PMID:16199547; 18 more
